carotenoid catabolic process
Arabidopsis thaliana, Gene Ontology annotations

The chemical reactions and pathways resulting in the breakdown of carotenoids, tetraterpenoid compounds in which two units of 4 isoprenoid residues joined head-to-tail are themselves joined tail-to-tail.

Identifier: GO:0016118
Synonyms: carotenoid breakdown; carotenoid catabolism; carotenoid degradation
Parent terms: is a tetraterpenoid catabolic process; is a carotenoid metabolic process
Child terms with annotated genes: xanthophyll catabolic process (3); beta-carotene catabolic process (1)
Aspect: biological process
Evidence codes: IDA direct assay

Genes annotated directly (1):
- CCD1 (carotenoid cleavage dioxygenase 1): acts upstream of or within, IDA PMID:11316814

Further genes annotated to more specific terms (3):
CCD8 NCED4 CCD7
